lipid tube assembly (GO:0060988)
Homo sapiens, miEAA, GO Annotations indirect mature

microRNAs (39):
- hsa-miR-4797-3p
- hsa-miR-204-5p
- hsa-miR-6886-3p
- hsa-miR-188-5p
- hsa-miR-455-3p
- hsa-miR-93-3p
- hsa-miR-4663
- hsa-miR-3188
- hsa-miR-485-5p
- hsa-miR-4519
- hsa-miR-124-3p
- hsa-miR-129-2-3p
- hsa-miR-4774-3p
- hsa-miR-92a-3p
- hsa-miR-335-3p
- hsa-miR-93-5p
- hsa-miR-136-5p
- hsa-miR-211-5p
- hsa-miR-2467-5p
- hsa-miR-196b-5p
- hsa-miR-335-5p
- hsa-miR-3152-5p
- hsa-miR-7160-5p
- hsa-miR-6866-3p
- hsa-miR-3679-3p
- hsa-miR-1910-5p
- hsa-miR-129-1-3p
- hsa-miR-4264
- hsa-miR-8077
- hsa-miR-4649-3p
- hsa-miR-6757-3p
- hsa-miR-3975
- hsa-miR-193b-3p
- hsa-miR-1184
- hsa-miR-7156-3p
- hsa-miR-6884-5p
- hsa-miR-4258
- hsa-miR-5088-3p
- hsa-miR-6836-3p
